# nuclear estrogen receptor binding

Organism: Xenopus laevis
Source: Gene Ontology annotations
Aspect: molecular function
Evidence codes: ISS sequence or structural similarity

Binding to a nuclear estrogen receptor.

Genes annotated directly (1):
- prmt2.L (protein arginine methyltransferase 2 L homeolog): enables, ISS

Identifier: GO:0030331
Parent terms: is a nuclear receptor binding
